Gene set: PMC8685427-DataSheet9.XLSX-List Of Overlap Results Genes-67 Common Genes In m6A Up And mRNA Up
Species: Homo sapiens
Database: Enrichr library Rummagene signatures
Study: PMC8685427
Set type: gene sets mined from supplementary tables of open-access papers
Resource: https://rummagene.com/

Labelled up (63):
ACKR4, ADAMTS6, ADAMTSL1, APOBEC2, ARHGEF28, ARHGEF3, ASB16, BOC, CALCRL, CD274, CD36, CD55, CDH6, CDKL1, CMYA5, COL5A3, CTXN3, F3, FAT3, FBXO32, FZD9, GABRB3, GPD1L, GRK5, HMGCR,
HSPB3, ITGA6, JAM2, KBTBD3, MDM2, MSMO1, MST1R, MYCL, MYCLP1, MYO10, MYOZ2, N4BP3, NCKAP5, NR3C2, NUDT4, PCDH20, PEG3, PPIP5K1, PPP1R3A, PRKG1, PTGFR, PTX3, QRICH2, RASL11B, REV3L,
SEMA3E, SH3RF3, SLC16A12, SLC1A1, SORBS1, ST3GAL5, ST8SIA2, STEAP2, TBC1D24, TMEM132D, TNFSF18, VGLL2, WT1
